Organism: Homo sapiens
Source: Enrichr library Virus-Host PPI P-HIPSTer 2020
Set type: human proteins that interact, or are predicted to interact, with a virus or viral protein
Resource: http://phipster.org/

Genes (67):
WASF1, CTNNB1, YWHAG, CSNK2A1, EP300, ABI1, DOT1L, ELAVL1, NPM1, SIRT1, YWHAB, TARS1, FASLG, B2M, VCAM1, GSK3B, TRIM28, MEX3C, VARS1, ATM, ITGA4, RAD23B, GRB2, APP, EZR,
DIAPH1, RNF31, SUMO1, ARHGEF11, UBD, HGS, PAN2, SQSTM1, PDE4D, ESR1, EGFR, EVL, STAT3, HSPA5, PSMD1, P08107, TAP2, CDK2, YWHAH, PSMD4, YWHAZ, YWHAQ, CD8A, APC, HSPA8,
BAG3, SRC, SFN, UBC, VCP, FN1, BRCA1, TP53, TRIB3, HSPA4, SPTAN1, SRPK2, YWHAE, HSP90AA1, STAT1, MSN, CUL3

Gene list: Cowpox virus CPXV075 protein (gene: CPXV075 CDS)
